# Warburg Effect

Organism: Rattus norvegicus
Source: SMPDB, Enrichment Map gene sets
Note: members projected from human orthologs

Genes (34):
Aldoart2, Aco1, Idh3b, Pc, Dhtkd1, Sdhb, Eno1, Pgk1, Idh3a, Gpi, Glud1, Tktl2, Pdhb, Pdha2, Idh1, Pfkp, Taldo1, Dlat, Slc16a4, Slc1a2, Gls2, Hk2, Rpia, G6pd, Suclg1,
Pkm, Suclg2, Mdh1, Fh, Aco2, Mpc1, Sdha, Cs, Dld

Identifier: SMP0087527
